Set: positive regulation of transcription from RNA polymerase I promoter (GO:0045943)
Species: Saccharomyces cerevisiae
Database: YeastEnrichr library GO Biological Process 2018
Set type: genes annotated to a Gene Ontology biological process

Genes (23):
- HPR1 (Hpr1p)
- SPT5 (transcription elongation factor SPT5)
- CTK2 (Ctk2p)
- NAN1 (Nan1p)
- SPT4 (transcription elongation factor SPT4)
- CTK3 (Ctk3p)
- TAP42 (Tap42p)
- UTP15 (snoRNA-binding rRNA-processing protein UTP15)
- RTF1 (RNA polymerase-associated protein)
- UTP8 (Utp8p)
- SNF6 (Snf6p)
- THO2 (Tho2p)
- SCH9 (serine/threonine protein kinase SCH9)
- UTP9 (Utp9p)
- PAF1 (Paf1p)
- UTP5 (Utp5p)
- CTK1 (cyclin-dependent serine/threonine protein kinase CTK1)
- CDC73 (Cdc73p)
- UTP10 (snoRNA-binding rRNA-processing protein UTP10)
- DHR2 (RNA helicase)
- LEO1 (Paf1-complex subunit LEO1)
- UTP4 (small subunit rRNA maturation protein UTP4)
- CTR9 (Ctr9p)
